increased male germ cell apoptosis
Mus musculus, Mouse Genome Informatics, Mammalian Phenotype annotations of single-gene genotypes

increase in the number of male germ cells undergoing programmed cell death

Identifier: MP:0014052
Synonyms: elevated male germ cell apoptosis
Parent terms: is a increased apoptosis; is a abnormal male germ cell apoptosis

Genes whose perturbation gives this phenotype (176):
- 1700028K03Rik: 1700028K03Rik<em1Jzc>/1700028K03Rik<em1Jzc> PMID:30949703
- 1700102P08Rik (RIKEN cDNA 1700102P08 gene): 1700102P08Rik<em1Feis>/1700102P08Rik<em1Feis> PMID:31930642
- 4930447C04Rik: 4930447C04Rik<em1Amp>/4930447C04Rik<em1Amp> PMID:27796301
- Actl7b: Actl7b<tm1(KOMP)Vlcg>/Actl7b<tm1(KOMP)Vlcg> PMID:36617158
- Ago4: Ago4<tm1.1Peco>/Ago4<tm1.1Peco> PMID:22863743
- Ankrd31: Ankrd31<em1Atot>/Ankrd31<em1Atot> PMID:31000436; Ankrd31<em1Sky>/Ankrd31<em1Sky> PMID:31003867
- Ar: Ar<tm1.1Verh>/Y PMID:14745012
- Arsa: Arsa<tm1Gie>/Arsa<tm1Gie> PMID:21965315
- Atat1: Atat1<tm1.2Phep>/Atat1<tm1.2Phep> PMID:23748901
- Axdnd1: Axdnd1<em1Ktmr>/Axdnd1<em1Ktmr> PMID:35386379
- Bax: Bax<tm1Sjk>/Bax<tm1Sjk> PMID:7569956
- Bcl2l2: Bcl2l2<tm1Sco>/Bcl2l2<tm1Sco> PMID:9770502
- Bcl6: Bcl6<tm1Htno>/Bcl6<tm1Htno> PMID:11092811
- Bend2: Bend2<em1Hncs>/0 PMID:35613276
- Bmi1: Bmi1<tm1Brn>/Bmi1<tm1Brn> PMID:29559852
- Bmp8a: Bmp8a<tm1Blh>/Bmp8a<tm1Blh> PMID:9463357
- Bmp8b: Bmp8b<tm1Blh>/Bmp8b<tm1Blh> PMID:8682296
- Bmyc: Bmyc<tm1Mpo>/Bmyc<tm1Mpo> PMID:22869780
- Brd7 (bromodomain containing 7): Brd7<tm1.2Ligy>/Brd7<tm1.2Ligy> PMID:26878912
- Brdt (bromodomain, testis-specific): Brdt<tm1a(EUCOMM)Wtsi>/Brdt<tm1a(EUCOMM)Wtsi> PMID:26994494
- Brme1: Brme1<em1Hirok>/Brme1<em1Hirok> PMID:32345962; Brme1<em1Zhal>/Brme1<em1Zhal> PMID:32463460
- Bsg: Bsg<tm1Tmu>/Bsg<tm1Tmu> PMID:23727514
- Btbd18: Btbd18<tm1Dean>/Btbd18<tm1Dean> PMID:28292424
- Ccdc181: Ccdc181<em1Qsh>/Ccdc181<em1Qsh> PMID:39245650
- Ccdc34: Ccdc34<em1Fzg>/Ccdc34<em1Fzg> PMID:34348960
- Ccin: Ccin<em2Gpt>/Ccin<em2Gpt> PMID:35793634
- Ccna1: Ccna1<tm1Djw>/Ccna1<tm1Djw> PMID:9843212
- Cd59b: Cd59b<tm1Jha>/Cd59b<tm1Jha> PMID:16272280
- Cdkn2d: Cdkn2d<tm1Maro>/Cdkn2d<tm1Maro> PMID:10594039
- Cep131: Cep131<Gt(CC0635)Wtsi>/Cep131<Gt(CC0635)Wtsi> PMID:24415959
- Cep250: Cep250<em1Glvr>/Cep250<em1Glvr> PMID:35127699
- Cep70: Cep70<em1Qiao>/Cep70<em1Qiao> PMID:33980814
- Cfap65: Cfap65<em1Fzh>/Cfap65<em1Fzh> PMID:31501240; Cfap65<em1Yqt>/Cfap65<em1Yqt> PMID:34231842
- Chtf18: Chtf18<tm1.1KhK>/Chtf18<tm1.1KhK> PMID:23133398
- Cit: Cit<tm1Fdc>/Cit<tm1Fdc> PMID:12432070
- Cnot7: Cnot7<tm1Tno>/Cnot7<tm1Tno> PMID:15107851
- Cpeb1: Cpeb1<tm1Rcht>/Cpeb1<tm1Rcht> PMID:11702780
- Cry1: Cry1<em1Liga>/Cry1<em1Liga> PMID:29411926
- Csnk2a2: Csnk2a2<tm1Dcs>/Csnk2a2<tm1Dcs> PMID:10471512
- Cul4a (cullin 4A): Cul4a<tm1.2Pra>/Cul4a<tm1.2Pra> PMID:21291880
- Cyp19a1: Cyp19a1<tm1Esi>/Cyp19a1<tm1Esi> PMID:10393934
- Dcaf17: Dcaf17<tm1.1Assi>/Dcaf17<tm1.1Assi> PMID:29907856
- Ddx25: Ddx25<tm1Mld>/Ddx25<tm1Mld> PMID:15096601
- Ddx4: Ddx4<tm1Tnc>/Ddx4<tm1Tnc> PMID:10766740
- Dmrtc2: Dmrtc2<tm1.2Zark>/Dmrtc2<tm1.2Zark> PMID:17447844
- Dnmt3c: Dnmt3c<rahu>/Dnmt3c<rahu> PMID:28854222
- Egr4: Egr4<tm1Jmi>/Egr4<tm1Jmi> PMID:10529423
- Ehd1: Ehd1<tm1.2Haba>/Ehd1<tm1.2Haba> PMID:20359371
- Ehd4: Ehd4<tm1.1Haba>/Ehd4<tm1.1Haba> PMID:20213691
- Eif4g3: Eif4g3<repro8>/Eif4g3<repro8> PMID:20430745
- Etv5: Etv5<tm1Kmm>/Etv5<tm1Kmm> PMID:18032421
- Exo1: Exo1<tm1Wed>/Exo1<tm1Wed> PMID:12629043
- Fanca: Fanca<tm1Wong>/Fanca<tm1Wong> PMID:12913077
- Fancb (Fanconi anemia, complementation group B): Fancb<em1Shnk>/Fancb<em1Shnk> PMID:26123487
- Fanci: Fanci<em2Szh>/Fanci<em2Szh> PMID:34373449
- Fancm: Fancm<em1Qsh>/Fancm<em1Qsh> PMID:29895858
- Far1: Far1<em1(IMPC)Wtsi>/Far1<em1(IMPC)Wtsi> PMID:37039784
- Fbxo24: Fbxo24<em1Syu>/Fbxo24<em1Syu> PMID:38470475
- Fbxo43: Fbxo43<tm1.2Kald>/Fbxo43<tm1.2Kald> PMID:28723571
- Fbxo47: Fbxo47<em1Keish>/Fbxo47<em1Keish> PMID:35310947
- Foxa3: Foxa3<tm1Khk>/Foxa3<tm1Khk> PMID:17488644
- Gal3st1: Gal3st1<tm1Kho>/Gal3st1<tm1Kho> PMID:11917099
- Galnt3: Galnt3<tm1Tok>/Galnt3<tm1Tok> PMID:23052838
- Gpat2: Gpat2<tm1.1Nkn>/Gpat2<tm1.1Nkn> PMID:30951587
- Gtf2a1: Gtf2a1<tm1.1Jjdh>/Gtf2a1<tm1.1Jjdh> PMID:24176642
- Gtsf1: Gtsf1<tm1Miya>/Gtsf1<tm1Miya> PMID:19735653
- Guf1: Guf1<tm1.1Nju>/Guf1<tm1.1Nju> PMID:27065197
- H3f4: H3f4<em1Osb>/H3f4<em1Osb> PMID:28099840
- Hadh: Hadh<em1Jgao>/Hadh<em1Jgao> PMID:36398584
- Hip1: Hip1<tm1Tsr>/Hip1<tm1Tsr> PMID:11604514
- Hipk4: Hipk4<tm1b(KOMP)Mbp>/Hipk4<tm1b(KOMP)Mbp> PMID:32163033
- Hmga2: Hmga2<em1Sson>/Hmga2<em1Sson> PMID:34878116
- Hormad1: Hormad1<tm1Rajk>/Hormad1<tm1Rajk> PMID:21079677
- Hoxa11: Hoxa11<tm1Ssp>/Hoxa11<tm1Ssp> PMID:7789268
- Hsf5: Hsf5<em1Asla>/Hsf5<em1Asla> PMID:37206036
- Hsp90aa1: Hsp90aa1<tm1.1Udon>/Hsp90aa1<tm1.1Udon> PMID:23213375
- Hspa4: Hspa4<tm1Imad>/Hspa4<tm1Imad> PMID:21487003
- Hspbp1: Hspbp1<tm1Jhoh>/Hspbp1<tm1Jhoh> PMID:24899640
- Kctd19: Kctd19<em1Fcw>/Kctd19<em1Fcw> PMID:35341968
- Kdm3a: Kdm3a<tm1Jxu>/Kdm3a<tm1Jxu> PMID:19910458
- Kif18a: Kif18a<tm1Zgwg>/Kif18a<tm1Zgwg> PMID:20981276
- Kpna6: Kpna6<tm1Bdr>/Kpna6<tm1Bdr> PMID:34473250
- Lancl1 (LanC (bacterial lantibiotic synthetase component C)-like 1): Lancl1<tm1.1Pfw>/Lancl1<tm1.1Pfw> PMID:35469022
- Lgals3: Lgals3<tm1Ftl>/Lgals3<tm1Ftl> PMID:33507326
- Lhcgr: Lhcgr<tm1Zmlei>/Lhcgr<tm1Zmlei> PMID:12604639
- Limk2: Limk2<tm1.1Tnak>/Limk2<tm1.1Tnak> PMID:11784110
- Lrriq1: Lrriq1<em1Ysato>/Lrriq1<em1Ysato> PMID:36129630
- Mael: Mael<tm1Bort>/Mael<tm1Bort> PMID:18694567
- Mcph1: Mcph1<tm1.2Kali>/Mcph1<tm1.2Kali> PMID:20107607
- Meig1: Meig1<tm1Shpi>/Meig1<tm1Shpi> PMID:20004656
- Meiob (meiosis specific with OB domains): Meiob<tm1.1Ics>/Meiob<tm1.1Ics> PMID:24068956
- Meioc: Meioc<tm1a(KOMP)Wtsi>/Meioc<tm1a(KOMP)Wtsi> PMID:26742488
- Meiosin: Meiosin<em1Keish>/Meiosin<em1Keish> PMID:32032549
- Mir202: Mir202<em1Hncs>/Mir202<em1Hncs> PMID:35712867
- Morc2b: Morc2b<tm1Jw>/Morc2b<tm1Jw> PMID:29329290
- Mov10l1: Mov10l1<tm1.2Eno>/Mov10l1<tm1.2Eno> PMID:20547853
- Msh5: Msh5<tm1Htr>/Msh5<tm1Htr> PMID:10072381
- Mtmr14: Mtmr14<tm1Ckq>/Mtmr14<tm1Ckq> PMID:30412589
- Mybl1: Mybl1<tm1Epr>/Mybl1<tm1Epr> PMID:9109487
- Ndufa13 (NADH:ubiquinone oxidoreductase subunit A13): Ndufa13<em1Nju>/Ndufa13<+> PMID:35312628
- Nfe2l2: Nfe2l2<tm1Ywk>/Nfe2l2<tm1Ywk> PMID:20692336
- Nkapl: Nkapl<tm1(KOMP)Vlcg>/Nkapl<tm1(KOMP)Vlcg> PMID:25875095
- Nr1h3: Nr1h3<tm1Djm>/Nr1h3<tm1Djm> PMID:17341595
- Papolb: Papolb<tm1Tba>/Papolb<tm1Tba> PMID:12471261
- Pea15a: Pea15a<tm1Chne>/Pea15a<tm1Chne> PMID:17504918
- Pick1: Pick1<tm1Rlh>/Pick1<tm1Rlh> PMID:19258705
- Piwil2: Piwil2<tm1Nkn>/Piwil2<tm1Nkn> PMID:14736746
- Pold3: Pold3<em1Linl>/Pold3<+> PMID:29447390
- Pot1b: Pot1b<tm1.1Schg>/Pot1b<tm1.1Schg> PMID:18936156
- Ppp2r1b: Ppp2r1b<tm1.2Yxy>/Ppp2r1b<tm1.2Yxy> PMID:33913576
- Pramel1 (PRAME like 1): Pramel1<em1Liuw>/Pramel1<em1Liuw> PMID:37781892
- Pramel13: Pramel13<em2Dean>/Pramel13<em2Dean> PMID:31729367
- Prdx4: Prdx4<tm1.1Jufu>/Y PMID:19105792
- Prr19: Prr19<em1Atot>/Prr19<em1Atot> PMID:32555348
- Psme4: Psme4<tm1Tchi>/Psme4<tm1Tchi> PMID:23706739
- Ptp4a2: Ptp4a2<Gt(AQ0673)Wtsi>/Ptp4a2<Gt(AQ0673)Wtsi> PMID:24371141
- Pum1: Pum1<tm1.2Hfl>/Pum1<+> PMID:22342750; Pum1<tm1.2Hfl>/Pum1<tm1.2Hfl> PMID:22342750
- Rad51ap2: Rad51ap2<em1Qsh>/Rad51ap2<em1Qsh> PMID:35020426
- Ranbp9: Ranbp9<Gt(RHA056)Byg>/Ranbp9<Gt(RHA056)Byg> PMID:21561988; Ranbp9<tm1.1Wyan>/Ranbp9<tm1.1Wyan> PMID:25474150
- Rbm5: Rbm5<sda>/Rbm5<sda> PMID:23935508
- Rbmxl2: Rbmxl2<tm1.2Dell>/Rbmxl2<tm1.2Dell> PMID:30674417
- Rfx2: Rfx2<tm1Hncs>/Rfx2<tm1Hncs> PMID:26853561
- Rhox13: Rhox13<tm1.2Chge>/Y PMID:27486269
- Rnf216: Rnf216<tm1b(EUCOMM)Wtsi>/Rnf216<tm1b(EUCOMM)Wtsi> PMID:30649198; Rnf216<em1Lijd>/Rnf216<em1Lijd> PMID:33724554
- Rpl10l: Rpl10l<em1Qsh>/Rpl10l<em1Qsh> PMID:28502657
- Safb: Safb<tm1So>/Safb<tm1So> PMID:15798188
- Scml2: Scml2<em1Shnk>/Scml2<em1Shnk> PMID:25703348; Scml2<em2Shnk>/Scml2<em2Shnk> PMID:25703348
- Setx: Setx<tm1.1Mfl>/Setx<tm1.1Mfl> PMID:23593030
- Shcbp1l (Shc SH2-domain binding protein 1-like): Shcbp1l<tm1a(KOMP)Wtsi>/Shcbp1l<tm1a(KOMP)Wtsi> PMID:24557841
- Shoc1: Shoc1<tm2Rjpz>/Shoc1<tm2Rjpz> PMID:29742103
- Sirt1: Sirt1<tm1Mcby>/Sirt1<tm1Mcby> PMID:12482959; Sirt1<tm1Mcby>/Sirt1<tm1Mcby> PMID:18987333
- Slc25a31 (solute carrier family 25 (mitochondrial carrier; adenine nucleotide translocator), member 31): Slc25a31<tm1Nte>/Slc25a31<tm1Nte> PMID:17681941
- Sox30: Sox30<em2Hncs>/Sox30<em2Hncs> PMID:29848638; Sox30<em1Laye>/Sox30<em1Laye> PMID:29866902
- Spag16: Spag16<tm1Jfs>/Spag16<+> PMID:15328412
- Spast: Spast<tm1a(KOMP)Wtsi>/Spast<tm1a(KOMP)Wtsi> PMID:36971361
- Spata22: Spata22<shani>/Spata22<shani> PMID:32388826
- Stag3: Stag3<tm1e.1(KOMP)Wtsi>/Stag3<tm1e.1(KOMP)Wtsi> PMID:30853435
- Stx2: Stx2<tm1Dcru>/Stx2<tm1Dcru> PMID:16710473
- Sun3: Sun3<em1Qsh>/Sun3<em1Qsh> PMID:32156700
- Swsap1: Swsap1<em1Mjn>/Swsap1<em1Mjn> PMID:30305635
- Syce1: Syce1<tm1Hgu>/Syce1<tm1Hgu> PMID:19247432
- Sycp2: Sycp2<tm1Jw>/Sycp2<tm1Jw> PMID:16717126
- Tas1r1 (taste receptor, type 1, member 1): Tas1r1<tm1Uboe>/Tas1r1<tm1Uboe> PMID:22427794
- Tasp1: Tasp1<tm1.1Jjdh>/Tasp1<tm1.1Jjdh> PMID:24176642
- Tbpl1: Tbpl1<tm1Rgr>/Tbpl1<tm1Rgr> PMID:11352070; Tbpl1<tm1Saco>/Tbpl1<tm1Saco> PMID:11463376
- Tcfl5: Tcfl5<tm1.1Frem>/Tcfl5<tm1.1Frem> PMID:35768632
- Tdrd1: Tdrd1<tm1Chum>/Tdrd1<tm1Chum> PMID:17038506
- Tdrd6: Tdrd6<tm1Jess>/Tdrd6<tm1Jess> PMID:19345099
- Tdrd7: Tdrd7<tm1.1Chum>/Tdrd7<tm1.1Chum> PMID:21670278
- Tdrd9: Tdrd9<tm1.1Chum>/Tdrd9<tm1.1Chum> PMID:20059948
- Tent5c: Tent5c<em1Adki>/Tent5c<em1Adki> PMID:38909026
- Tent5d: Tent5d<em1Fzh>/Y PMID:35256600; Tent5d<em1Adki>/Y PMID:38909026
- Terb1: Terb1<tm1a(KOMP)Mbp>/Terb1<tm1a(KOMP)Mbp> PMID:24413433
- Terb2: Terb2<em1Leim>/Terb2<em1Leim> PMID:30718482; Terb2<em2Leim>/Terb2<em2Leim> PMID:30718482
- Terc: Terc<tm1Rdp>/Terc<tm1Rdp> PMID:15084742
- Tesmin: Tesmin<em2Qsh>/Tesmin<em2Qsh> PMID:34388164; Tesmin<em1Qsh>/Tesmin<em1Qsh> PMID:34388164
- Tex19.1 (testis expressed gene 19.1): Tex19.1<tm1Hjc>/Tex19.1<tm1Hjc> PMID:18802469; Tex19.1<tm1.2Ics>/Tex19.1<tm1.2Ics> PMID:23674551
- Tmc7: Tmc7<em1Zjl>/Tmc7<em1Zjl> PMID:39269275
- Tmprss12: Tmprss12<em1Huizh>/Tmprss12<em1Huizh> PMID:35547804
- Tppp2: Tppp2<em1Nju>/Tppp2<em1Nju> PMID:30680919
- Trim41: Trim41<tm1Osb>/Trim41<tm1Osb> PMID:35648791; Trim41<em1Osb>/Trim41<em1Osb> PMID:35648791
- Tsc22d3: Tsc22d3<tm1.2Hum>/Y PMID:22571926
- Tsks: Tsks<em1Osb>/Tsks<em1Osb> PMID:36881620
- Tsn: Tsn<Gt(OST63223)Lex>/Tsn<Gt(OST63223)Lex> PMID:12944470
- Ube2b: Ube2b<tm1Jhjh>/Ube2b<tm1Jhjh> PMID:12556476; Ube2b<tm1Jhjh>/Ube2b<tm1Jhjh> PMID:8797826
- Vps13b: Vps13b<tm1.2Ics>/Vps13b<tm1.2Ics> PMID:31218450
- Wfdc15a: Wfdc15a<em1Ohbo>/Wfdc15a<em1Ohbo> PMID:39222051
- Xkr8: Xkr8<tm1.2Osa>/Xkr8<tm1.2Osa> PMID:31712393
- Ybx2: Ybx2<tm1Nbh>/Ybx2<tm1Nbh> PMID:15824319
- Ythdc2: Ythdc2<em1Chhe>/Ythdc2<em1Chhe> PMID:28809393; Ythdc2<em1Embrp>/Ythdc2<em1Embrp> PMID:29033321; Ythdc2<ketu>/Ythdc2<ketu> PMID:29360036; 1 more
- Zbtb16: Zbtb16<tm1Ppp>/Zbtb16<tm1Ppp> PMID:15156143
- Zc3hc1: Zc3hc1<tm1.2Jduy>/Zc3hc1<tm1.2Jduy> PMID:22696294
- Zdhhc19: Zdhhc19<em1Mngx>/Zdhhc19<em1Mngx> PMID:34897408
- Zfp541: Zfp541<em1Fcw>/Zfp541<em1Fcw> PMID:35341968
- Zfp628 (zinc finger protein 628): Zfp628<em1Frei>/Zfp628<em1Frei> PMID:31932482
- Zmym3: Zmym3<em1Hncs>/Zmym3<em1Hncs> PMID:28661483
